hsa-miR-651-5p
Homo sapiens, ENCORI (starBase), predicted sites supported by Argonaute CLIP-seq

Targets (942):
AARS1, AASDHPPT, ABAT, ABHD14B, ABLIM3, AC007192.1, AC010132.3, AC015813.2, AC087721.2, AC093884.1, AC118553.2, AC132217.2, AC244197.3, ACBD3, ACLY, ACTB, ACVR1B, ACVR2B, ACYP1, ADAM10, ADAM22, ADAR, ADCY2, ADD3, ADGRG6,
ADNP2, AEN, AFF1, AFF4, AGO2, AGPS, AHNAK2, AHR, AK3, AK4, AKAP11, AKAP12, AL355312.5, AL391628.1, ALDH1A1, ALG10, ALG10B, ALMS1, AMMECR1L, AMOTL1, ANGEL2, ANKRD12, ANKRD28, ANKRD46, ANKRD52,
AP000295.1, AP001931.2, AP1G1, AP1S3, AP2B1, AP5B1, API5, APTX, ARF3, ARF6, ARHGAP12, ARHGAP18, ARHGAP5, ARHGEF11, ARL8A, ARL8B, ARMC8, ARNT2, ARPC2, ARPP19, ARRDC4, ASH1L, ASXL1, ATF7, ATF7IP,
ATG12, ATG5, ATL3, ATOSA, ATP11A, ATP11B, ATP13A3, ATP2B1, ATP2B2, ATP5MF, ATP5PB, ATP6V1A, ATP9A, ATXN7L3, AZIN1, BACE1, BAZ2A, BCL2, BCL2L13, BCL7A, BCL9L, BCOR, BEND6, BEX3, BHLHE40,
BLOC1S6, BMP2, BMPR2, BNC1, BNIP3, BNIP3L, BRWD1, BRWD3, BTG2, BUB3, BZW1, C18orf32, C1QBP, C1RL, C2orf69, C5orf15, C6orf62, CABLES2, CACFD1, CACNA2D1, CACUL1, CALCRL, CALD1, CALM1, CALM2,
CAND1, CAP2, CAPRIN1, CAPZA1, CARD8, CARNMT1, CAVIN1, CBL, CBX1, CBX3, CBX5, CBX6, CCDC186, CCDC47, CCL22, CCNG1, CCNG2, CCNT2, CCSER2, CD274, CD2AP, CD46, CD55, CD69, CDC23,
CDC50A, CDCP1, CDK19, CDKN1A, CDT1, CENPN, CEP15, CEP55, CFL2, CGGBP1, CGN, CHIC1, CHM, CHRAC1, CKAP2, CKB, CLASP1, CLDN1, CLIC4, CLIP2, CLK4, CLNS1A, CLSTN1, CNEP1R1, CNN3,
CNOT7, CNST, COA4, COL12A1, COL19A1, COL5A3, COMT, COPG1, COPS5, COQ8A, COQ9, COX6B1, CPEB4, CPNE8, CPSF2, CRACDL, CRCP, CREB3L2, CREB5, CREBZF, CREM, CSTB, CTDSP2, CTNND1, CTNND2,
CTSB, CUL4B, CUX1, CXCL10, CYB5D1, CYB5R3, DACT3, DAG1, DAP3, DBI, DCAF7, DCP2, DCTD, DDX21, DDX3X, DDX52, DERL1, DESI2, DHCR24, DIAPH1, DICER1, DIP2B, DKK1, DLAT, DNAJB12,
DNAJB14, DNAJB4, DNMBP, DPYSL2, DSTYK, DTD2, DTX4, DUSP3, DVL3, DYRK1A, DYRK2, E2F1, E2F7, EEA1, EEF2K, EEIG2, EFCAB14, EFEMP1, EHD3, EID1, EIF1AX, EIF2S1, EIF4E, EIF5, EIF5A,
ELAVL2, EMSY, ENAH, ENPP4, EP400, EPAS1, EPB41, EPDR1, EPHA4, EPS15, ERLIN1, ERO1A, ETF1, ETNK1, ETS1, EXOC2, EXOC8, F2R, F2RL1, F3, FAABTP, FAF2, FAM114A2, FAM13A, FAM199X,
FAM222A, FAM222B, FAM234B, FAM91A1, FAR1, FBLIM1, FBLN1, FBXO3, FBXW11, FCRLA, FDFT1, FEM1C, FGG, FKBP1A, FLT1, FNIP1, FOXJ3, FOXN2, FOXO1, FOXO3, FOXP1, FOXP4, FRS2, FSTL1, FTL,
FUT4, FYCO1, FZD5, FZD6, G3BP1, GAA, GALNT4, GATM, GBP3, GCA, GFRA1, GINS3, GJA1, GLIPR1, GLMN, GMFB, GNA12, GNA13, GNG11, GNG12, GNG2, GNS, GOLGA5, GOLT1B, GPAM,
GPM6A, GPNMB, GPRC5A, GRB10, GRIN2D, GRIN3A, GRK3, GTF3C4, H2AZ2, HADHB, HAUS1, HDAC1, HEMK1, HGSNAT, HHIP, HID1, HIF1AN, HINT3, HK2, HLTF, HMGB2, HMGCS1, HMGN1, HNF4G, HNRNPA2B1,
HNRNPH3, HOOK3, HOXA10, HOXD11, HOXD8, HP1BP3, HPRT1, HSD17B12, HSPH1, IDS, IER3IP1, IFNAR2, IGF1R, IGF2, IGF2BP1, IGF2BP3, IL10, IL13RA1, IL1RAP, ILF2, INF2, INIP, INO80D, INPP5F, INSR,
IPO9, IRF2BP2, IRF4, ISL1, ITGA6, ITGAV, ITGB8, ITPR1, ITPRIPL2, ITSN1, JAG1, JAK1, JDP2, JMJD1C, JPH4, KCMF1, KCNA3, KCTD12, KCTD16, KCTD3, KDELR2, KDM2A, KDM5B, KDR, KHDRBS1,
KIAA1671, KIDINS220, KIF14, KIF3A, KIFBP, KLF9, KLHL3, KLHL31, KLHL42, KPNA1, KPNA6, KPNB1, KRAS, LAMC1, LAMP1, LANCL1, LATS1, LCLAT1, LDHA, LEFTY2, LEPROT, LGR4, LHFPL2, LIMCH1, LIMD1,
LIN28B, LMNA, LMO4, LONRF1, LPGAT1, LPIN2, LPL, LRATD2, LRP11, LRP6, LRRC58, LRRFIP2, LRSAM1, LURAP1L, LYPLA1, LYRM7, LYSMD3, LYST, MACF1, MAD2L1, MAFF, MAFG, MAMDC2, MAML3, MAP3K1,
MAP3K2, MAP3K20, MAPK6, MAPK8, MAPRE3, MAT2A, MAU2, MBTD1, MCM10, MCM4, MDM2, MED14, METTL16, MEX3C, MFAP4, MGA, MGAT5, MIB1, MIDEAS, MIER3, MKLN1, MKRN1, MKX, MLF2, MMAB,
MME, MOSPD1, MPHOSPH6, MPZL2, MRPL57, MRPS25, MRPS27, MSMO1, MTA2, MTARC1, MTHFD2, MTMR12, MTMR3, MTPN, MTX3, MXD4, MYCT1, MYH9, MYO9A, NAA25, NABP1, NANOS1, NARS1, NAV1, NCBP1,
NCDN, NCOA2, NCOA3, NCOA6, NDFIP1, NDST1, NEK7, NELFA, NEMF, NEMP1, NFAT5, NFE2L2, NFIC, NFYA, NHLRC3, NID2, NKAIN2, NKIRAS1, NOLC1, NONO, NR1D2, NR2C2, NR3C1, NR4A2, NRIP1,
NRP1, NSMAF, NT5E, NUP50, NUSAP1, OAS3, OAT, OGFOD1, OGT, OLR1, OSBPL8, OTUD4, OTUD6B, OXCT1, P2RX5, PAGR1, PAK2, PALM2AKAP2, PAPSS1, PCDH18, PCGF3, PCID2, PCNP, PCSK6, PDCL,
PDE4D, PDLIM5, PDP1, PDPN, PDS5A, PDXK, PEA15, PEAR1, PEG10, PFAS, PFKFB3, PGRMC1, PHACTR2, PHACTR4, PHLDA1, PHLPP2, PI15, PIGC, PIK3CD, PIK3R2, PIP4P2, PITPNB, PKN2, PLAGL2, PLCXD3,
PLEKHA1, PLEKHA2, PLEKHA3, PLXNA2, PMP22, POC1B-GALNT4, PODXL, POLDIP3, PPAT, PPHLN1, PPIF, PPP1CC, PPP1R26, PPP2R1B, PPP3CA, PPTC7, PREPL, PRKAA1, PRKACB, PRKAR1A, PRKCE, PRKD3, PRLR, PROX1, PRP4K,
PRPS2, PSD3, PSENEN, PSMA2, PSMC2, PSMD10, PSRC1, PTAR1, PTBP3, PTCH1, PTEN, PTP4A2, PTPN1, PTPN12, PTPN3, PTPRJ, PUM1, PYGO2, QDPR, R3HDM4, RAB10, RAB11A, RAB12, RAB23, RAB2B,
RAB5A, RAB6B, RAD23A, RAI14, RALA, RALB, RANBP2, RAP2A, RAPH1, RASGRP3, RB1, RBFOX2, RBM15B, RBM25, RBM26, RBM7, RC3H1, RCBTB1, RCCD1, RCN2, RCOR1, RDH10, RDH11, RELCH, RER1,
RETREG1, RFWD3, RGL1, RGS4, RGS5, RHOA, RICTOR, RIMOC1, RLIM, RNF11, RNF125, RNF144B, RNF145, RNF157, RNF220, RNF4, RORA, RPL17-C18orf32, RPL27A, RPN2, RPRD2, RPS6KA3, RRP15, RSBN1, RTL6,
RUNX3, RYBP, S1PR1, SAE1, SAMTOR, SAR1A, SASS6, SCRN1, SDE2, SEC11C, SEC14L1, SEC16A, SEC23B, SEC24C, SEC61A1, SEL1L, SELENOS, SEMA4C, SEPTIN10, SEPTIN11, SERBP1, SERINC3, SESN2, SESN3, SETD5,
SETD7, SFRP1, SFT2D3, SGPP1, SH2B3, SH3BGRL, SH3BGRL3, SH3KBP1, SHOC2, SHROOM4, SHTN1, SIK3, SIKE1, SIVA1, SLC16A14, SLC16A2, SLC25A23, SLC25A25, SLC25A44, SLC26A2, SLC2A1, SLC30A7, SLC33A1, SLC36A1, SLC37A4,
SLC38A1, SLC39A10, SLC39A14, SLC5A3, SLC6A15, SLC71A1, SLC7A1, SLC7A11, SLC7A2, SMAD5, SMARCC1, SMC3, SMC4, SMIM14, SMNDC1, SNAPC1, SND1, SNX16, SNX29, SP1, SP3, SPARC, SPATA2, SPRTN, SPSB3,
SPTLC1, SQLE, SRGAP1, SRGAP3, SRPRA, SRRM4, SRSF1, SRSF10, SSR1, ST6GALNAC3, STAG2, STAM2, STARD3NL, STARD7, STEAP2, STMN1, STRADB, STX3, STXBP1, SUN2, SVIP, SWAP70, SYNJ2, SYPL1, TAB1,
TAF11, TAOK3, TASOR2, TBC1D15, TBC1D20, TBK1, TBL1XR1, TCEAL9, TCF4, TEAD1, TECPR2, TENT4B, TENT5A, TET3, TFAM, TFRC, TGIF2, TGOLN2, THAP12, THEMIS2, TIPARP, TMBIM1, TMBIM4, TMBIM6, TMCC3,
TMED2, TMED5, TMED7, TMEM106B, TMEM109, TMEM123, TMEM127, TMEM144, TMEM230, TMEM245, TMEM255A, TMEM41B, TMEM87B, TMEM9B, TMTC3, TMX1, TMX4, TNFRSF10B, TNFRSF1A, TNIP1, TNKS2, TNPO1, TNRC6B, TOM1L2, TOMM22,
TOP1, TP53BP2, TPM1, TPM4, TPPP, TRAK2, TRAM2, TRIM2, TRIM5, TRIP11, TRNT1, TRRAP, TSC22D3, TSHZ1, TSPYL1, TSPYL4, TSPYL5, TTC5, TTYH3, TUBE1, TXLNG, TXNIP, UBA1, UBA6, UBAP1,
UBE2E1, UBE2H, UBE2R2, UBE2W, UBE2Z, UBE3C, UBE4A, UBR3, UCHL5, UFM1, UHRF2, ULK1, UPF1, USP10, USP33, USP48, USP54, USP9X, VAMP2, VAPA, VAPB, VCAN, VEZF1, VMA21, VMP1,
VOPP1, VPS13C, VPS13D, VPS26C, VPS36, VPS50, WDFY1, WDR36, WDR45B, WDR82, WLS, WNK1, WNT7B, XIAP, XPOT, XRCC2, YME1L1, YOD1, YPEL1, ZBTB34, ZBTB38, ZBTB39, ZBTB4, ZBTB41, ZBTB7A,
ZC3H7B, ZC3HAV1, ZCCHC14, ZCCHC2, ZDHHC8, ZFHX4, ZFP36L2, ZIC5, ZKSCAN1, ZMYND11, ZMYND8, ZNF106, ZNF148, ZNF212, ZNF236, ZNF25, ZNF257, ZNF264, ZNF445, ZNF451, ZNF460, ZNF514, ZNF516, ZNF526, ZNF561,
ZNF562, ZNF571, ZNF609, ZNF629, ZNF652, ZNF655, ZNF664, ZNF699, ZNF714, ZNF74, ZNF770, ZNF787, ZNF91, ZNRF3, ZRANB2, ZSCAN2, ZXDB
